nectin
Homo sapiens, Harmonizome dataset GeneRIF Biological Term Annotations

Set type: biological term
Association: gene-biological term associations from literature-supported statements describing functions of genes
Measurement: association by literature curation

Genes (7):
- TNFRSF14 (TNF receptor superfamily member 14)
- NECTIN1 (nectin cell adhesion molecule 1)
- NECTIN2 (nectin cell adhesion molecule 2)
- CDH1 (cadherin 1)
- NECTIN4 (nectin cell adhesion molecule 4)
- VEGFA (vascular endothelial growth factor A)
- CTNND1 (catenin delta 1)
